GO0036065 fucosylation
Homo sapiens, miEAA, miRWalk GO mature

microRNAs (4):
hsa-miR-10b-5p hsa-miR-1180-3p hsa-miR-335-5p hsa-miR-199a-3p
